tRNA-intron endonuclease complex (GO:0000214)
Homo sapiens, miEAA, GO Annotations indirect mature

microRNAs (24):
hsa-miR-8073, hsa-miR-6510-5p, hsa-miR-6731-5p, hsa-miR-6794-3p, hsa-miR-27a-3p, hsa-miR-6760-5p, hsa-miR-3681-3p, hsa-miR-7515, hsa-miR-3202, hsa-miR-124-3p, hsa-miR-761, hsa-miR-98-5p, hsa-miR-378a-3p, hsa-miR-216a-3p, hsa-miR-1178-5p, hsa-miR-4747-5p, hsa-miR-5196-5p, hsa-miR-3619-5p, hsa-miR-8085, hsa-miR-214-3p, hsa-miR-9500, hsa-miR-484, hsa-miR-27b-3p, hsa-miR-128-3p
